Organism: Caenorhabditis elegans
Source: WormEnrichr library GO Biological Process 2018
Set type: genes annotated to a Gene Ontology biological process

Genes (12):
elo-7 elo-1 fat-2 elo-4 elo-8 hpo-8 elo-3 elo-6 elo-9 R10E4.9 elo-2 elo-5

Set: fatty acid elongation (GO:0030497)
